Gene list: Reston ebolavirus - Reston VP35 (gene: VP35)
Species: Homo sapiens
Database: Enrichr library Virus-Host PPI P-HIPSTer 2020
Set type: human proteins that interact, or are predicted to interact, with a virus or viral protein
Resource: http://phipster.org/

Genes (33):
APP, ATM, B2M, CD8A, CDK2, ELAVL1, EP300, EZR, GRB2, GSK3B, HSPA4, ISG15, ITGA4, MSN, NDUFA9, PFAS, RAD23B, SFN, SQSTM1, SRC, STAT1, STAT3, TARS1, TRIM28, UBC,
UBD, UPF1, YWHAB, YWHAE, YWHAG, YWHAH, YWHAQ, YWHAZ
